Gene set: MP_PODOCYTE_HYPERTROPHY
Species: Mus musculus
Database: MSigDB 2026.2.Mm, Mammalian Phenotype Ontology
Description: increase in the size of the modified epithelial cell of the visceral layer of the Bowman capsule in the renal corpuscle
Exact source: MP:0011871

Members (7):
- Bcl2 (B cell leukemia/lymphoma 2)
- Col17a1 (collagen, type XVII, alpha 1)
- Col4a4 (collagen, type IV, alpha 4)
- Magi2 (membrane associated guanylate kinase, WW and PDZ domain containing 2)
- Nphs2 (nephrosis 2, podocin)
- Rrm2b (ribonucleotide reductase M2 B (TP53 inducible))
- Wt1 (WT1 transcription factor)
